Organism: Homo sapiens
Source: Enrichr library PFOCR Pathways 2023
Set type: genes read from a pathway figure of a published paper
Resource: https://pfocr.wikipathways.org/

Genes (31):
NDUFS3, SDHA, NDUFA11, COX17, NDUFC2, UQCRC2, IVL, SDHB, NDUFA6, UQCRH-PS1, PDGFB, NDUFA3, SDHC, UQCRFS1, NDUFS6, NDUFB7, NDUFA10, COX10, NDUFA12, NDUFAB1, UQCRQ, COX5A, SI, SDHD, NDN,
NDUFA11B, MT-ND2, NDUFB9, NDUFS6B, UQCRH, NDUFAB1-PS

Gene list: PMC7521272 F4
Study: PMC7521272
